Organism: Homo sapiens
Source: Harmonizome dataset CCLE Cell Line Gene Expression Profiles
Set type: cell line
Association: gene-cell line associations by differential expression of gene across cell lines
Measurement: gene expression by microarray

High expression (315):
PNLIPRP1, PERM1, FGF6, PDE1B, SLC22A12, DMP1, IL17C, USHBP1, LPIN3, RYR1, OR8B8, ATP2A2, RFPL3, MC3R, LMAN1L, WNT8B, MLN, LRRC74A, CATSPERZ, OR2J2, SLC49A3, CYP2A13, CLBA1, TXNDC2, NECTIN1,
ARL10, RARG, RDH16, KRT6C, TCF15, C10orf71, AIPL1, NUP210P1, TRPM5, PLEKHG5, LOC100506071, SYPL1, AIRE, LPA, ABO, ALG12, PSD, SAXO4, HPYR1, NRM, ZNF598, FBXO24, ADRA2B, KRTAP8-1, RAX,
GNAO1-AS1, FKBP6, SERPINB12, RNF126P1, KMT5C, DDIT3, TRAJ28, UTS2R, CELA2B, CALML3, ESX1, LOC100506489, MAPK15, PRLH, C10orf53, TP53TG5, CFAP300, RBPJL, OR1I1, GSX2, ESRRA, DDR1, IL34, CFHR5, FERD3L,
CERS3, CLEC4GP1, C4orf17, RAB3IL1, MANF, STAC2, LOC100506371, CYP26A1, ASPDH, CRELD2, RNF133, ZNF683, SPRN, IGLV4-3, JMJD8, SLC17A4, WNT10B, CH25H, CAPN11, GRIP2, COQ8B, SDF2L1, PLA2G4F, SLC6A1, TPSD1,
BBC3, OR8D1, MAS1, BCL2L10, NOS1, DKKL1, CA5A, CELA2A, ERVMER34-1, LINC00293, CDC42BPG, MED24, PWWP2B, GPR153, TRPV5, PITX3, TSGA10IP, CECR7, PAK6, DUOXA2, PARL, DHX16, TBX4, SPATA31F1, CAPNS2,
NOBOX, ADAMTSL5, GRIN1, PAX5, SLC9A1, LOC100506319, LOC441025, TFRC, NEUROD4, PI16, CHRNB4, HGC6.3, GHRL, FLYWCH1, PPP2R2D, LRRC56, LILRB3, BPIFB6, TMEM255B, ARVCF, GIPR, LRRC71, CRYGD, B3GNT4, LIPA,
PRDM11, PLEK2, TRAF7, FRMD8P1, SYT2, CNGB3, GJA8, LOC100130987, EXOC3L2, DEFB118, WNT7B, PIK3CD-AS1, PNMA3, MDFI, DPH6, FAM47C, CACNG5, PPP4R4, IL36R, PTGS2, DGCR5, SSC4D, DNAJB11, ADRA1A, DNAH3,
RNFT2, FLJ32955, CHRNB2, LOC100506325, C5AR2, H2BW2, SULT4A1, SPEM1, NIPAL4, SLC7A10, MMP13, NXPH4, PRCD, SCUBE1, PGLYRP3, SPATA19, EDNRA, EPN1, ALOX15, PEDS1, DHRS12, TRAV24, DEFB125, CYP11B2, TFAP2D,
CFAP45, BLCAP, REG1CP, CSNK1G2-AS1, GARIN3, PSORS1C2, CACNG1, CNNM1, TRIM42, MIR1-1HG, SACK1F, TMC7, FMO9P, TMEM50B, LOC100129935, ESPNL, ELSPBP1, CLEC4D, TMEM59L, CLCN1, PHF24, TMEM270, TTLL12, HERPUD1, LHX6,
C20orf141, CACNA1S, UPP1, SLC7A8, CNTN1, NANOS3, CRYBB3, CDC14C, CST8, SYT7, KCNQ1DN, PRRC2A, CRTC1, HSF4, ANKRD60, CPNE7, KRT74, WDR93, SMYD1, SLC3A2, KIF25-AS1, DNAJB12, EMG1, MYF5, CD1D,
KRT19P2, ADCY8, NHLRC4, SH3GL1P2, ST6GALNAC2, NYAP1, TNFSF18, SCRT1, PTK6, NTN3, KRT83, P2RX2, CYP1A2, R3HDML, HIPK4, SLC37A2, GOT1, PLLP, SCTR, PYY, SFRP5, ZDHHC16, TRIM48, NOS2, SEL1L,
PRMT8, PCDHAC2, SEPTIN12, ZDHHC5, SH3BP1, SLFN5, TBL2, RASL10B, TMEM95, TBX10, ATP1B2, KCNJ5, SFTPC, CDH6, CT62, PTPRZ1, CRHR2, IL5, PRKACG, ADRB3, SPATA3, NGFR, GGN, ADCK1, TFAP4,
AMHR2, LARGE2, ENDOV, WFDC13, FLJ25758, AQP6, STN1, FCN1, HYOU1, KRT75, C4orf36, PTCRA, ARL9, NEU4, CLEC14A

Low expression (286):
GLRX3, FAM193A, KIAA0232, SNRNP48, E2F3, CCDC117, POLH, TDP2, HAUS3, DCAF16, NCOA1, UIMC1, NUP153, SLC4A1AP, ZSCAN26, ZNF184, ARK2N, C6orf62, LCORL, PRP4K, BOD1L1, ZYG11B, ZNF684, TRIM39, TAPT1,
NR3C2, ADD1, SAMTOR, FAM8A1, USP37, LRRC37B, CFAP95, PRR9, SLBP, RAB28, HYCC2, RPL10L, RSBN1, FBXO33, HTRA2, SOS1, LRPAP1, ZCCHC17, ATP5ME, HMGN4, FBXO11, RANBP9, BRD8, SON, GAK,
STX18, CEP68, PDCD7, ZBED11, USP33, SUGP1, SLC35D1, PHF21A, NFYA, RWDD3, ZBTB34, LZTR1, NR2C2, EXOC2, MAP3K3, ZKSCAN4, SECISBP2L, SAP30L, ZNF346, ZNF564, TMEM14B, S100PBP, RNF4, SUMO4, NKAP,
CARD8, ZFX, TADA2B, ZMYM4, TMEM14C, NAA80, PIK3C3, SLC35B3, ACOT13, C19orf12, TRIM24, HCRTR2, CMTR1, SNRK, PDCL, ICAM4, ABCB10, EPG5, SUGP2, RABGGTB, NDUFAF7, WDR48, CTBP1, GAPVD1, EIF4ENIF1,
CYP4Z1, COPG2, OCLM, LENG8, ZNF490, VCPIP1, LUC7L3, ABHD18, C2orf68, ATG4C, MRFAP1, LINC00339, OR2C3, BTN2A1, PSG1, CLHC1, FBXL5, ZNF45, ARID4A, GABPB1-IT1, CNOT4, GARRE1, JARID2, SPMIP10, BLOC1S4,
ZNF320, RB1CC1, ZNF318, PIK3R1, PCGF3, USP6, GKAP1, LIN37, IER3IP1, ZNF638, ACOX3, APPBP2, POLR1H, IL24, ETNPPL, ZNF566, ZNF426, ADAMTS9-AS2, RAB11FIP3, RNF38, TTC9C, TRIM26, THOC2, PJVK, TGOLN2,
ZNF189, DIS3L2, LAP3, DENND4C, MECP2, DACT2, FAM53C, TMEM245, ZNF180, INPP4A, PURA, HAUS1, ZNF611, TOP2B, MACO1, GGNBP2, ARMC1, TRIM52, MRS2, GID4, CARF, CAPZA2, CCDC93, EEIG2, TSHZ1,
CLK1, TRIM27, DONSON, NCOA6, KDM3B, MOAP1, POMT1, TCHP, ZNF767P, RNF103, PSMG4, EIF2B4, INPP5E, CIRSR, RIPK1, WRNIP1, TRMT61B, C2orf42, ZBTB14, RELCH, TBC1D7, DUSP22, CREB1, ATG16L2, RANBP3,
XPC, CALM2, ANKLE1, NELFA, WDCP, ZNF805, CRIPAK, LOC100506851, GMNN, POLR1HASP, CMTM2, SLC30A3, CXorf38, PDE6B, RAPGEF6, PPM1B, CTBP1-DT, GABPA, LOC100506272, TFPT, PHPT1, CHFR, FBXL20, BCOR, LOC100506730,
GLCCI1, GCNA, PRAMEF12, YTHDC1, LETM1, MRFAP1L1, MFAP5, ACADSB, CAMLG, HEATR9, KDM3A, DTNBP1, JADE3, NRF1, TRIM23, TOPORS, IFNA2, ALAD, OTUD3, ZNF510, TMEM178A, MYL5, ITPR2, BIRC6, CEP76,
RBM12B, KCTD20, LOC100507534, APOOL, SLC18A1, MED28, TMEM128, CBLL1, MED14, PIGN, NCAPG, PPIP5K2, SMARCC2, ILKAP, THAP5, SLC9A6, FGF14-IT1, STRN, LINC00597, NSD2, SLC7A13, GCC2, TPTE, ATXN2, FARP2,
PIKFYVE, LINC02877, SATB2, ERCC4, UCK1, NOL7, CTAGE11P, RBMX, LOC100288152, LOC100506354, ABT1

Gene list: KNS62
